Organism: Homo sapiens
Source: Enrichr library DepMap WG CRISPR Screens Broad CellLines 2019
Set type: genes whose CRISPR knockout reduces the fitness of a cancer cell line
Resource: https://depmap.org/

Genes (502):
STAMBP, OGFR, YTHDF2, RFWD3, PPM1D, MIGA2, ARPC2, ANKRD11, GNS, COX10, PLEKHN1, RPIA, ZZZ3, MRPS2, GALE, AHCYL1, COG6, NIPBL, ADNP, POLG, GATD1, FOXD3, NDUFA5, IRF4, SLC25A1,
CIAO2A, RPUSD4, PITRM1, MMP10, C11orf68, ICMT, E2F1, FDX1, UBQLN1, MARCHF9, CEBPB, LEO1, MRPL51, TPH2, ST13, COXFA4, POLE4, UMPS, DROSHA, KMT2D, YWHAZ, DARS2, IFNA21, NDUFB5, VPS16,
FANCM, MAP1LC3A, TGFBRAP1, TMEM201, SPNS1, SPTSSA, TMEM242, CTDSP2, DDX28, YWHAH, ZNF593, PFAS, CLK2, RREB1, ZNF696, GIGYF1, TFAP2A, HERC2, GAB2, SCAND1, NGRN, TMEM97, TUBD1, AKIRIN1, SLC22A25,
NDUFS3, SPRYD4, TIGD1, NDUFS7, RAB21, PGM3, BRMS1, NFIB, ARHGAP11A, MRPL24, UGCG, GLIPR1L1, GNPNAT1, SPACDR, SLC35A1, COX19, TLCD1, ZC3H10, TM9SF4, CATSPER1, POLE3, CSDE1, CST3, LSM14A, ARF6,
EDEM2, PPP6R3, TRMT10C, ATP1B3, CRAT, MINDY2, IPO5, TFAP4, CDCA3, NAA40, ATIC, BOLA2, SLC35G6, ATG2A, MYB, ARHGAP11B, COX6B1, PTAR1, AHR, KIF18B, NDUFA10, MAPK1, MDM2, COX4I1, NCOA6,
GATC, UGP2, EIF3J, CELA1, ASIP, MVB12B, CIT, RIC8A, KLF16, PAGR1, GON4L, PABIR1, OR4D9, COQ7, DDN, ARHGEF5, CDK5, CLCC1, TRIM49C, HK2, MEAF6, NGLY1, PAXIP1, STXBP1, COMMD5,
HOMER3, FANCG, PDCL, PPME1, MRPL23, VCPIP1, CEP78, DLD, ZBTB39, DET1, TAX1BP1, BRAF, SP2, TIMMDC1, UCN, ACTR5, LTB4R, PPTC7, ZNF425, GOLGA6D, SLC3A2, SAXO1, WASHC3, LRCH4, ATP5MC1,
AK4, AMD1, TCFL5, SLC4A7, DPPA3, ABT1, BBS1, CIB4, THUMPD1, NSUN4, RRAGA, TM7SF2, INTS12, OSBP, BPTF, ZC3H7A, UBALD1, PPM1G, PON1, MAD2L1BP, CYFIP1, CAD, NDUFS1, SRI, PDE12,
PDS5A, EGLN1, BAK1, GTPBP10, HAPLN2, TEAD4, NDUFAF1, VPS54, TRMT6, CPT1A, TAF3, FAM120A2P, SETD1B, H1-3, MTERF3, BORCS5, TNPO1, TAF6L, SAMHD1, TEPSIN, ZC3H11A, BCCIP, CCNT1, BRD2, SLC17A9,
UCHL5, PFDN4, RFFL, MYT1L, JHY, TIMM17A, STIP1, NDUFB2, MTRF1L, TIPRL, OPA1, EPC2, EPC1, CLUH, TRIP13, UQCC1, LIMS1, MEN1, EFEMP2, SP1, RSPH10B2, EED, ZFP36L2, TFAP2C, MED25,
RHOA, ATP5PO, ACLY, ILK, MRPL48, GNB2, QRICH1, PPCDC, OVGP1, NAA30, ACACA, FEM1A, FNDC11, STK3, MITF, EMC2, USP17L12, KIFC1, HS6ST1, COX16, LRWD1, ZNF133, WDR48, ZDHHC24, ZFAND5,
SETD5, RBSN, LTBP3, MAPRE1, NDUFV2, TRIM28, NDUFB3, IPO4, NAMPT, CBFB, RCOR2, YME1L1, SURF1, OR4N2, H3C1, PRKCE, KCNA10, LIN52, PSPC1, EHMT1, DDX19B, ZNF33B, YAP1, INO80B, COMMD2,
LRRC15, GFPT1, COA6, OVOL2, VPS45, MAP2K2, MRPL58, MATR3, ELMO2, SLC25A24, METTL15, ASS1, PTCD1, GFM2, KIF15, BCDIN3D, CDK4, NCOA4, KGD4, FBXW11, PAICS, ANKRD52, FOXRED1, SLC39A10, MTERF4,
INKA1, COP1, BTAF1, GTSE1, CEP68, AIP, ABCB10, P2RX3, TAF12, SMAGP, KLF9, PIK3CB, ZGPAT, GART, CDH2, NUBPL, SLMAP, NSD1, MEX3A, SNX32, RHPN1, TXNL1, DIDO1, ACD, C2orf69,
PRAMEF5, UBE4B, RBM4, MYO10, DLST, MAP3K11, ZNF511, OR6C6, NXT1, ITGAV, UQCR10, OGDH, SOX10, YWHAE, NPIPA5, UPK3BL1, SET, HMBS, MRM2, MRPL22, YWHAB, CEP97, MRPL47, CYB5R4, RNASET2,
VPS8, ZC3HC1, NDUFB7, C3orf38, COQ5, KRAS, SCGB2A2, BHLHE41, SPG21, MBTD1, COX11, FASN, CDH15, GOLGA8N, PPP6R2, MRPL37, SNRPB2, ACHE, PEA15, CHTOP, MGAT1, RNF41, WASHC4, RFK, MTCH2,
LPAR2, BSCL2, GMEB2, PDCD6IP, FANCF, MRPS28, NDUFB9, MRPL42, MRPL46, CS, DPY30, KCNK4, OR4A5, TWF1, DCPS, GLRX3, GNA13, MUS81, OR4C16, ATP5PB, CTU1, BICD2, SLC38A2, COX18, GATAD2A,
RELA, TUFM, PRP4K, KIF2C, CHLSN, ETV5, USP17L5, DUSP4, GPAT2, TRNP1, MRPL44, ARID2, FPGS, VDAC1, NDUFC2, LLPH, KRTAP2-4, ASCC3, REXO2, CEP295, SAMD4A, MZF1, UBE2O, RBPJL, SIVA1,
CCND3, CSH2, XPOT, TAF13, PTMA, SERINC3, RBM5, RAB1B, EXOC2, IBA57, NDUFC1, ZNF789, DIPK1A, OR8I2, NMNAT1, PPP2R2A, POLQ, ANKRD17, SNAI2, SOX9, DEPDC1, NDUFAF7, GAS1, SVIP, LIG3,
DUSP10, XRCC1, FRG2C, HOXC11, CARS2, IGF2BP3, SLX9, GPC2, EAPP, NDUFS8, ACAD9, FBXL12, ASAP1, PAX3, LCMT1, ELOA, PSMD9, CD2BP2, NFATC2IP, WBP1L, WASHC5, DNAJA1, ADSS2, WDR54, TRMT61A,
HNRNPUL2, PSMF1

Gene set: RVH-421
